# viability: increased (acetic acid)

Organism: Saccharomyces cerevisiae S288C
Source: Saccharomyces Genome Database phenotype annotations

Genes whose perturbation gives this phenotype (6):
- TOR1 (phosphatidylinositol kinase-related protein kinase TOR1): null, classical genetics, increased survival following acetic acid treatment PMID:19137548
- GCN4 (amino acid starvation-responsive transcription factor GCN4): null, classical genetics, increased survival following acetic acid treatment PMID:19137548
- AZR1 (azole transporter): overexpression, classical genetics, increased viability (87% vs 66%) associated with increased rate of recovery from acetic acid induced PMID:11113970
- PPH21 (phosphoprotein phosphatase 2A catalytic subunit PPH21): null, classical genetics, increased survival following acetic acid treatment PMID:19137548
- PPH22 (phosphoprotein phosphatase 2A catalytic subunit PPH22): null, classical genetics, increased survival following acetic acid treatment PMID:19137548
- GCN2 (serine/threonine-protein kinase GCN2): null, classical genetics, increased survival following acetic acid treatment PMID:19137548

Parent terms: is a viability: increased
